Transcription factor: STB3 (Stb3p)
Organism: Saccharomyces cerevisiae
Source: TFLink, small- and large-scale evidence

Targets (30):
SMB1, ARG4, PHO5, CAR2, RSM24, MUM3, FIT2, ICT1, TPS1, PHM6, GRE2, RIX7, IZH4, STB3, HSP82, HXT14, TOS6, PTR2, PHO11, SPC24, SWI1, SUC2, SRV2, HXT9, PHO89,
HFD1, MEP3, SPL2, WSC4, SGS1
